Regulation of G1/S Transition of Mitotic Cell Cycle (GO:2000045)
Homo sapiens, Enrichr library GO Biological Process 2026

Set type: genes annotated to a Gene Ontology biological process
Resource: http://www.geneontology.org/

Genes (126):
ACTB ACTL6A ACTL6B ACVR1 ADAM17 ADAMTS1 AIF1 AKT1 AMBRA1 ANKRD17 APC APPL1 APPL2 ARID1A ARID1B ARID2 BCL7A BCL7B BCL7C BRD7 CCL2 CCND1 CCND2 CCND3 CCNE1
CCNE2 CCNH CDC73 CDK2AP2 CDK7 CDKN1A CDKN1B CDKN2A CDKN2B CDKN2C CDKN2D CPAP CPSF3 CRLF3 DACT1 DCUN1D3 DDX3X DLG1 DPF1 DPF2 DPF3 E2F1 E2F7 EGFR EIF4G1
FAM107A FGF10 FHL1 GFI1B GPNMB ID2 INHBA INO80 JADE1 KANK2 KIF14 KLF11 KLF4 KMT2E LSM10 LSM11 MBLAC1 MNAT1 MYO16 PBRM1 PHF10 PIM1 PKD1 PKD2 PLCB1
PLK5 PPP2CA PRMT2 PSMA1 PSMA2 PSMA3 PSMA4 PSMA5 PSMA6 PSMA7 PSMB1 PSMB2 PSMB3 PSMB4 PSMB5 PSMB6 PSMB7 PSME1 PSME2 PSME3 PTEN PTPN6 RB1 RBL1 RBL2
RGCC RPTOR RRM1 RRM2 SASS6 SLFN11 SMARCA2 SMARCA4 SMARCB1 SMARCC1 SMARCC2 SMARCD1 SMARCD2 SMARCD3 SMARCE1 STIL STOX1 TCF3 TFDP1 TFDP3 TM4SF5 TMEM14B UBE2E2 WEE1 ZC3H12D
ZNF655
